# cytoplasmic microtubule organization (GO:0031122)

Organism: Caenorhabditis elegans
Source: WormEnrichr library GO Biological Process AutoRIF
Set type: genes linked to the term through PubMed papers that mention both

Genes (59):
plk-1, noca-1, sas-6, ptrn-1, sas-4, sas-5, klp-19, air-2, osm-3, map-2, pph-6, rsa-2, zyg-9, unc-44, emr-1, aspm-1, gpr-1, sma-5, zyg-1, him-10, dlk-1, mei-1, unc-33, lem-3, F46C5.9,
spd-5, nmy-2, lem-2, unc-84, lig-4, rsa-1, unc-83, mbk-2, zyg-12, ptl-1, txdc-9, zyg-8, lin-5, bir-1, dnc-2, mei-2, klp-16, anc-1, san-1, sun-1, hcp-1, nud-1, klp-17, saps-1, klp-15,
let-502, spd-1, txl-1, unc-116, sql-1, cdk-11.1, zen-4, spd-2, klp-18
